# Psmd9

Organism: Mus musculus
Source: miEAA, miRTarBase mature

microRNAs (13):
mmu-miR-129-1-3p, mmu-miR-129-2-3p, mmu-miR-221-3p, mmu-miR-290a-5p, mmu-miR-292a-5p, mmu-miR-3064-5p, mmu-miR-3085-3p, mmu-miR-3087-3p, mmu-miR-3099-3p, mmu-miR-337-3p, mmu-miR-3470b, mmu-miR-5135, mmu-miR-681
